REACTOME_VESICLE_MEDIATED_TRANSPORT
Mus musculus, MSigDB 2026.2.Mm, Reactome pathways

Vesicle-mediated transport

Exact source: R-MMU-5653656

Members (700):
Ighv1-37 Stab2 Ighv1-23 Gps1 Hbegf Ighv14-3 Prdx1 Nedd8 Apol9b Pacsin3 Sh3gl2 Ighv1-36 Gjd4 Akt1 Tbc1d16 Necap2 Klc3 Ighv4-1 Dync1i2 Rabepk Rhobtb3 Cog1 Igkv1-132 Hp Snapin
Dync1li1 Col7a1 Gria1 Cyth1 Dctn2 Dennd6b Ighv8-11 Dennd5b Kif3b Kif16b Bloc1s1 Gosr2 Sec24a Pik3c2a Sar1b Snap91 Cog3 Stx6 Dennd1c Tuba1b Copz2 Trappc2l Igkv2-109 Tjp1 Rab9b
Bet1 Rab9 Cog2 Napa Rint1 Gns Sh3d19 Actr1a Fth1 Ighv1-22 Ighv1-62-3 Colec11 Hba-a1 Dennd2a Dennd5a Tuba3a Arrb2 Necap1 Vps37d Cope Snx18 Ighv3-3 Cog6 Stx4a Dnase2a
Ighv1-43 Tbc1d10b Ap2m1 Ankrd27 Bloc1s4 Arrb1 Ighv5-6 Vps53 Trappc11 Cd59b Rab5a Sptan1 S100a9 Rab6a Dvl2 Rab31 Ighv1-84 Igha Pafah1b2 Kdelr3 Cnih1 Serpina1c Trappc12 Ighv1-50 Tor1a
Ighv8-8 Cltb Copb2 Cd5l Dnajc6 F8 Optn Tfg Als2 Ighv1-75 Igkv1-35 Als2cl Apol9a Tor1b Cnih2 Src Preb Vamp8 Rab7b Chmp5 Avpr2 Ighv1-49 Ftl2-ps Kif3c Rabgap1
Gjc2 Dync1li2 Pacsin2 Ap2b1 Rab30 Dnm1 Ighv14-2 Rab10 Rab33a Rps27a Igll1 Tpd52l1 Uba52rt Hbb-bs Sptbn4 Ighv11-1 Tuba4a Rab39b Gdi1 Use1 Tfrc Sptbn2 Rab1a Tubb4a Trip11
Ykt6 Stx5a Vamp4 Actb Arfgap3 Sec24c Kdelr2 Nsf Sh3kbp1 Igkv13-84 Egf Ulk1 Arcn1 Eps15l1 Cftr Dctn6 Ighv1-66 Igkv18-36 Copg2 Txndc5 Tmed7 Ighv14-4 Hip1r Tubb2a Ap1s1
Kif20a Kif13b Epgn Tsc1 Aak1 Dennd3 Rab8a Igkv15-103 Syt9 Ap1g1 Vps45 Nbas Ighv3-6 Ighv1-31 Trappc13 Hpx Dnm2 Mia2 Ap1s2 Ighv8-6 Klc4 Ston2 Actr10 Clint1 Ighv1-67
Tbc1d14 Kif3a Syt2 Cops8 Ric1 Gja5 Reps2 Lman2l Rab11b Iglc1 Tgoln1 Arf5 Rab3gap2 Rabgef1 Pla2g4a Napb Arf1 Akt2 Gjb2 Stx16 Ap4s1 Syt8 Synj1 Dctn3 Sh3gl1
Ubqln1 Cops7a Kif12 Klc1 Cops3 Ighv1-82 Yipf6 Rab38 Ank1 Cog5 Akp3 Apol7c Ighv8-4 Rab13 Tpd52 Sh3gl3 Syt1 Kif1a Trf Ins1 Cops6 Cd163 Avp Hsp90b1 Itsn1
Dennd4b Ctsz Tmed3 Cops2 Zw10 Kif26a Kif23 Gjd3 Tbc1d10a Btc Galnt1 Cd36 Sec23a Sec24b Rab36 Alb Kifc2 Ighv1-16 Ldlr Gjb1 Tsc2 Kif21b Ighv1-5 Mcfd2 Igkv8-21
Cyth3 Ap4e1 Chm Tmed9 Kifc5b Apol7b Kif18b Reps1 Ighv1-61 Stx18 Rab6b Adrb2 Ighv8-5 Ighv1-39 Cd3g Chmp7 Hbb-bt Ap2s1 Lrp1 Tgfa Rab3ip Epn2 Golgb1 Arf4 Rin2
Ins2 Ighv1-54 Agfg1 Ighv14-1 Ap1m2 Il7r Ighv5-4 Gja8 Ighv1-53 Tacr1 Gjd2 Arpc4 App Dnm3 Kif5a Fnbp1l Sort1 Vps54 Csnk1d Kif1c Dctn5 Cenpe Arf6 Clvs1 Pafah1b1
Kif21a Ighv1-78 Cd4 Ighv1-85 Kif6 Rin3 Rab18 Tuba1c Agtr1a Ctsc Ighv5-16 Epn1 Stam Hps1 Itsn2 Ighv5-12 Sys1 Sec22a Tuba8 Ap1s3 Tbc1d13 Trappc9 Ighv5-12-4 Ubc Kif11
Tubb1 Ighv8-12 Ighv1-55 Stab1 Trappc1 Cops5 Fzd4 Vamp2 Tubal3 Tmf1 Hspa8 Fnbp1 Masp1 Gak Scoc Igkv17-121 Sec16a Cog8 Cd55 Ighv3-8 Ap4m1 Ighv1-80 Cd3d Areg Trappc4
Trappc8 Ap3s1 Ighv1-71 Vps4b Clta Kif2a Uso1 Slc2a8 Racgap1 Igf2r Gjb3 Actg1 Rab7 Rab3a Bicd2 Pacsin1 Igkv11-125 Mon1a D130043K22Rik Vps37b Ap2a1 Stx17 Ighv1-63 Hps4 Rab14
Apoe Rab5c Kifc1 Kif18a M6pr Grk2 Chmp2a Dennd2d Ccz1 Usp6nl Egfr Wnt5a Ighv1-7 Cltc Kif4 Chmp6 Sptbn1 Plin3 Copb1 Dync1h1 Ighv1-34 Vps4a Hgs Ubb Rab8b
Arpc5 Kif22 Arfrp1 Arf3 Vps36 Ighv1-19 Lrp2 Amph Dennd6a Msr1 Ighv1-72 Kif2b Madd Ighv1-76 Ighv12-3 Myo6 Vps37c Clvs2 Mia3 Dynll2 Grb2 Gjb5 Kif27 Actr3 Kif20b
Tbc1d15 Igkv1-135 Igkv1-133 Vps51 Tuba3b Ubqln2 Rab32 Arfip2 Dync1i1 Ighv3-4 Ighv1-11 Ighv1-62-2 Kif1b Chmp2b Ighv1-58 Apol10b Ldlrap1 Tsg101 Kif5b Gabarapl2 Apol10a Kif26b Trappc6b Apob Ighv1-4
Cnih3 Tbc1d24 Ighv5-2 Ap1g2 Synj2 Arl1 Cpd Ywhae Vta1 Rab39 Ighv1-69 Uba52 Golga4 Ighv1-64 Ighv8-9 Tmed10 Grk3 Sec13 Napg Rab35 Lman1l Copz1 Trappc2 Ighv3-1 Slc18a3
Ighv8-2 Sec23ip Ighv1-24 Rab1b Sparc Chrm2 Ighv1-52 Stam2 Ighv1-59 Ighv5-9-1 F5 Ighv1-12 Scfd1 Ston1 Arfgap2 Vps52 Dab2 Rinl Gabarap Tbc1d20 Fcho1 Agpat3 Rgp1 Chmp4b Apol11b
Ppp6r3 Arfgap1 Sec16b Tubb3 Kif15 Ighv8-13 Sptb Akt3 Golga2 Ereg Ap2a2 Hip1 Ighv3-5 Dtnbp1 Tuba1a Rin1 Ppp6r1 Dennd1a Sbf2 Pip5k1c Gcc2 Vti1a Copa Copg1 Snf8
Arpc3 Bet1l Rab4a Bnip1 Lman1 Igkv2-137 Sptbn5 Ighv1-77 Rab33b Kifap3 Spta1 Alpi Trip10 Apol8 Tbc1d7 Alppl2 Vps37a Tbc1d10c Ighv1-20 Dctn4 Mvb12a Ighv1-18 Actr2 Syt11 Kif28
Gdi2 Golga1 Ighv1-56 Ighv5-9 Bloc1s6 Kif9 Trappc6a Gja1 Ambp Ubap1 Trappc5 Ankrd28 Folr1 Apol7e Ppp6c Sec31a Snx2 Tmem115 Chmp4c Dennd1b Sec22c Trappc3 Dennd4c Arpc1a Gcc1
Calr Cbl Vamp3 Cog4 Snx9 Pla2g6 Hmgb1 Ap3b1 Cops7b Kdelr1 Igkv12-98 Mon1b Cops4 Cog7 Vps25 Rab11a Rab43 Map1lc3b Gosr1 Tubb6 Bloc1s3 Gjb6 Acbd3 Rab3il1 Ighv1-47
Gorasp1 Sbf1 Surf4 Chmp3 Scarb1 Kif2c Chml Rab27b Ighv1-15 Galnt2 Tbc1d17 Dctn1 Mvb12b Gbf1 Ighv11-2 Igkv20-101-2 Lman2 Sec24d Sec31b Dennd2c Eps15 Ap1m1 Tbc1d8b Gapvd1 Trappc10
Pum1 Tubb2b Rab21 Rab12 Picalm Rab5b Snap29 Sytl1 Pafah1b3 Ighv1-74 Gja3 Tbc1d25 Fcho2 Gja10 Dennd4a Jchain Vps28 Bicd1 Ap4b1 Bin1 Gja4 Ighv15-2 Cyth4 Klc2 Tmed2
Arpc2 Dennd2b Snap23 Ighv1-9 Apol11a Dynll1 Kif19a Ighv1-42 Rab3gap1 Tubb4b Igkv1-131 Ap1b1 Apoa1 Ocrl Ighv1-26 Iglc2 Apol7a Gjb4 Gjc1 Rab27a Igkv13-85 Snx5 Scarb2 Ighv1-81 Tbc1d2
